GO term: cell wall mannoprotein biosynthetic process
Species: Saccharomyces cerevisiae S288C
Database: Gene Ontology annotations
Description: The chemical reactions and pathways resulting in the formation of cell wall mannoproteins, any cell wall protein that contains covalently bound mannose residues.
Identifier: GO:0000032
Synonyms: cell wall mannoprotein anabolism; cell wall mannoprotein biosynthesis; cell wall mannoprotein formation; cell wall mannoprotein synthesis
Parent terms: is a cell wall glycoprotein biosynthetic process
Aspect: biological process
Evidence codes: IBA biological aspect of ancestor; IDA direct assay; IEA electronic annotation; IMP mutant phenotype; NAS non-traceable author statement; TAS traceable author statement

Genes annotated directly (14):
- MNN9 (mannosyltransferase complex subunit MNN9): involved in, NAS PMID:10037752; NAS PMID:24026536; TAS PMID:9430634; IBA
- PSA1 (mannose-1-phosphate guanylyltransferase): involved in, IMP PMID:11055399; IEA
- PMI40 (mannose-6-phosphate isomerase PMI40): involved in, IMP PMID:1377774
- MNN11 (alpha-1,6-mannosyltransferase): involved in, IDA PMID:10037752; NAS PMID:10037752
- VAN1 (Van1p): involved in, IMP PMID:12235155; NAS PMID:24026536; TAS PMID:9430634; IBA
- ANP1 (Anp1p): involved in, NAS PMID:10037752; TAS PMID:9430634; IBA
- GON7 (chromatin DNA-binding EKC/KEOPS complex subunit GON7): involved in, IMP PMID:14734024
- HOC1 (alpha-1,6-mannosyltransferase): involved in, NAS PMID:10037752; TAS PMID:10037752
- KRE2 (alpha-1,2-mannosyltransferase KRE2): involved in, IMP PMID:1541391
- YEH2 (sterol esterase): involved in, IMP PMID:14587103
- MNN10 (alpha-1,6-mannosyltransferase): involved in, IDA PMID:10037752; IMP PMID:10037752; NAS PMID:10037752
- KTR2 (mannosyltransferase KTR2): involved in, IMP PMID:8631921
- YUR1 (mannosyltransferase YUR1): involved in, IMP PMID:8631921
- VMA9 (H(+)-transporting V0 sector ATPase subunit e): involved in, IMP PMID:14734024

Complexes and other annotated entities (2):
- alpha-1,6-mannosyltransferase complex, M-Pol I variant: involved in, NAS PMID:24026536
- alpha-1,6-mannosyltransferase complex, M-Pol II variant: involved in, NAS PMID:10037752
